Organism: Canis lupus familiaris
Source: Gene Ontology annotations
Aspect: biological process
Evidence codes: IEA electronic annotation

Genes annotated directly (2):
- CLEC7A (C-type lectin domain containing 7A): involved in, IEA
- SYK (spleen associated tyrosine kinase): involved in, IEA

GO term: cellular response to molecule of fungal origin
Any process that results in a change in state or activity of a cell (in terms of movement, secretion, enzyme production, gene expression, etc.) as a result of a stimulus by molecules of fungal origin such as chito-octamer oligosaccharide.
Identifier: GO:0071226
Synonyms: cellular response to fungus associated molecule
Parent terms: is a response to molecule of fungal origin; is a cellular response to biotic stimulus
